Organism: Homo sapiens
Source: Enrichr library Rummagene signatures
Set type: gene sets mined from supplementary tables of open-access papers
Resource: https://rummagene.com/

Labelled up (67):
- TNXA (tenascin XA (pseudogene))
- C4B (complement C4B (Chido/Rodgers blood group))
- POLR2D (RNA polymerase II subunit D)
- ATP1A2 (ATPase Na+/K+ transporting subunit alpha 2)
- AKR1C2 (aldo-keto reductase family 1 member C2)
- HSPB1 (heat shock protein family B (small) member 1)
- ADRA1D (adrenoceptor alpha 1D)
- ACTC1 (actin alpha cardiac muscle 1)
- RYR3 (ryanodine receptor 3)
- GALNT16 (polypeptide N-acetylgalactosaminyltransferase 16)
- CYP1A1 (cytochrome P450 family 1 subfamily A member 1)
- ITGA9 (integrin subunit alpha 9)
- HPD (4-hydroxyphenylpyruvate dioxygenase)
- DES (desmin)
- ACTG2 (actin gamma 2, smooth muscle)
- ALDH1B1 (aldehyde dehydrogenase 1 family member B1)
- OR51B6 (olfactory receptor family 51 subfamily B member 6)
- CACNB2 (calcium voltage-gated channel auxiliary subunit beta 2)
- AKR1C4 (aldo-keto reductase family 1 member C4)
- ENPP1 (ectonucleotide pyrophosphatase/phosphodiesterase 1)
- CFD (complement factor D)
- CA3 (carbonic anhydrase 3)
- FOXG1 (forkhead box G1)
- OR5V1 (olfactory receptor family 5 subfamily V member 1)
- NPY1R (neuropeptide Y receptor Y1)
- CD209 (CD209 molecule)
- OR52E6 (olfactory receptor family 52 subfamily E member 6)
- PIP5K1C (phosphatidylinositol-4-phosphate 5-kinase type 1 gamma)
- SORBS1 (sorbin and SH3 domain containing 1)
- ABCG1 (ATP binding cassette subfamily G member 1)
- DUSP16 (dual specificity phosphatase 16)
- CREB5 (cAMP responsive element binding protein 5)
- AOX1 (aldehyde oxidase 1)
- ADRA2C (adrenoceptor alpha 2C)
- S1PR3 (sphingosine-1-phosphate receptor 3)
- HSPA1A (heat shock protein family A (Hsp70) member 1A)
- BAMBI (BMP and activin membrane bound inhibitor)
- DDIT4 (DNA damage inducible transcript 4)
- TGFB2 (transforming growth factor beta 2)
- AOC3 (amine oxidase copper containing 3)
- BTG3 (BTG anti-proliferation factor 3)
- TNFRSF12A (TNF receptor superfamily member 12A)
- ACTN2 (actinin alpha 2)
- SCNN1B (sodium channel epithelial 1 subunit beta)
- NTN1 (netrin 1)
- PYGB (glycogen phosphorylase B)
- LAMA2 (laminin subunit alpha 2)
- PPP1R1A (protein phosphatase 1 regulatory inhibitor subunit 1A)
- P2RY14 (purinergic receptor P2Y14)
- TSPAN7 (tetraspanin 7)
- OR52E8 (olfactory receptor family 52 subfamily E member 8)
- AKR1C1 (aldo-keto reductase family 1 member C1)
- C4B_2 (complement component 4B (Chido/Rodgers blood group), copy 2)
- ENPP6 (ectonucleotide pyrophosphatase/phosphodiesterase 6)
- DNAJB1 (DnaJ heat shock protein family (Hsp40) member B1)
- FLNC (filamin C)
- SLC22A3 (solute carrier family 22 member 3)
- AMPH (amphiphysin)
- TNXB (tenascin XB)
- C4A (complement C4A (Chido/Rodgers blood group))
- CD34 (CD34 molecule)
- BAG2 (BAG cochaperone 2)
- ITGA7 (integrin subunit alpha 7)
- VCP (valosin containing protein)
- CHRM4 (cholinergic receptor muscarinic 4)
- AKR1C3 (aldo-keto reductase family 1 member C3)
- HSPA1B (heat shock protein family A (Hsp70) member 1B)

Set: PMC7444390-Supplementary Data4.xlsx-Up Pathway Gene-symbol
Study: PMC7444390
